Organism: Drosophila melanogaster
Source: Gene Ontology annotations
Aspect: cellular component
Evidence codes: IBA biological aspect of ancestor; IDA direct assay; IEA electronic annotation

Genes annotated directly (43):
- alphaTub84B (alpha-Tubulin at 84B): located in, IDA PMID:15569709; IDA PMID:18567627
- Asator (asator): located in, IDA PMID:19890914; IEA
- aurB (aurora B): located in, IDA PMID:11266459
- Axs (Abnormal X segregation): located in, IDA PMID:12646877
- Cam (Calmodulin): located in, IDA PMID:18798690
- chb (chromosome bows): located in, IDA PMID:17412918; IEA
- Chro (Chromator): located in, IDA PMID:15821938; IDA PMID:22855526
- dgt2 (dim gamma-tubulin 2): located in, IDA PMID:17412918; IDA PMID:19289792; IEA
- dgt4 (dim gamma-tubulin 4): located in, IDA PMID:17412918; IEA
- dgt5 (dim gamma-tubulin 5): located in, IDA PMID:17412918; IEA
- dgt6 (dim gamma-tubulin 6): located in, IDA PMID:17412918; IEA
- fbl (fumble): located in, IDA PMID:11238410
- fzr (fizzy-related): located in, IDA PMID:12082076
- fzy (fizzy): located in, IDA PMID:12082076
- gammaTub23C (gamma-Tubulin at 23C): is active in, IBA | located in, IDA PMID:18798690; IEA
- gammaTub37C (gamma-Tubulin at 37C): is active in, IBA | located in, IDA PMID:18567627; IEA
- Golgin97 (Golgin 97): located in, IDA PMID:16882688
- JTBR (JTBR): colocalizes with, IBA | located in, IEA
- Klp3A (Kinesin-like protein at 3A): located in, IDA PMID:7730406; IDA PMID:9199363
- Klp61F (Kinesin-like protein at 61F): located in, IDA PMID:18678711; IEA
- mad2 (mad2): located in, IDA PMID:17576797
- Map205 (Microtubule-associated protein 205): located in, IDA PMID:18798690; IEA
- mars (mars): located in, IDA PMID:15922738; IDA PMID:18761010; IEA
- mei-38 (meiotic 38): located in, IDA PMID:17412918
- Mgtor (Megator): located in, IDA PMID:22855526; IEA
- Mms19 (Mms19): located in, IDA PMID:29361561; IEA
- Moe (Moesin): colocalizes with, IDA PMID:19592131
- msps (mini spindles): located in, IDA PMID:33725482; IEA
- mud (mushroom body defect): located in, IDA PMID:21920316
- mv (mauve): located in, IDA PMID:33725482; IEA
- ncd (non-claret disjunctional): located in, IDA PMID:9044053
- nudE (nudE): located in, IDA PMID:19417004; IEA
- Patronin (patronin): located in, IDA PMID:17412918; IDA PMID:20946984
- polo (polo): located in, IDA PMID:16412419; IDA PMID:18832073; IDA PMID:9914376
- rod (rough deal): located in, IDA PMID:17576797
- sle (slender lobes): colocalizes with, IDA PMID:15848394
- ssp3: located in, IDA PMID:17412918
- Tao (Tao): located in, IDA PMID:20647372; IEA
- toc (toucan): located in, IDA PMID:11783007
- tum (tumbleweed): colocalizes with, IDA PMID:16280552 | located in, IEA
- twe (twine): located in, IDA PMID:23290551
- wac (wee Augmin): located in, IDA PMID:19289792; IEA
- wake (wide awake): is active in, IBA | located in, IDA PMID:25088559

Genes annotated directly: located in, IEA (34):
borr, coil, Nup107, msd5, dgt3, Elp6, Mink, Elp5, msd1, Mnat9, Elp4, asp, CG11858, Nup153, Zw10, crb, Septin2, Det, galla-1, Skel, kat80, BHD, Jupiter, Haspin, Elp3,
mora, Elp1, Dred, Rrp6, Zwilch, Elp2, Ran, Aladin, Kebab

Genes annotated directly: is active in, IBA (7):
CG3437, feo, Klp10A, Klp59C, Klp59D, Mzt1, sofe

Genes annotated directly: is active in, IBA | located in, IEA (4):
kat-60L1, Kat60, CG10793, spas

Further genes annotated to more specific terms (68):
- CG42399 (uncharacterized protein)
- sqh (spaghetti squash)
- Grip91 (Gamma-tubulin ring protein 91)
- mus101 (mutagen-sensitive 101)
- CG18190 (uncharacterized protein)
- Arl8 (ADP ribosylation factor-like 8)
- CycB (Cyclin B)
- Lam (Lamin)
- shot (short stop)
- mira (miranda)
- Dhc98D (Dynein heavy chain at 89D)
- Ote (Otefin)
- Cdc14 (Cell division cycle 14)
- Klp67A (Kinesin-like protein at 67A)
- Wdr62 (WD repeat domain 62)
- Bruce (BIR repeat containing ubiquitin-conjugating enzyme)
- CG32371 (uncharacterized protein)
- Grip71 (Grip71)
- cnn (centrosomin)
- sip2 (septin interacting protein 2)
- Rep (Rab escort protein)
- btv (beethoven)
- kl-2 (male fertility factor kl2)
- Mis12 (Mis12)
- DCX-EMAP (Doublecortin-domain-containing echinoderm-microtubule-associated protein)
- aust (australin)
- Tbcb (Tubulin-binding cofactor B)
- Grip84 (Gamma-tubulin ring protein 84)
- CLIP-190 (Cytoplasmic linker protein 190)
- Khc-73 (Kinesin heavy chain 73)
- vih (vihar)
- ssp2
- aurA (aurora A)
- CG2955 (uncharacterized protein)
- nsl1 (non-specific lethal 1)
- nesd (nessun dorma)
- Mad1 (Mitotic arrest-deficient 1)
- Git (G protein-coupled receptor kinase interacting ArfGAP)
- Grip128 (Grip128)
- Mst27D (Male specific transcript 27D)
- CG30378 (uncharacterized protein)
- spag4 (sperm-associated antigen 4)
- RacGAP84C (Rac GTPase activating protein at 84C)
- Grip75 (Grip75)
- Incenp (Inner centromere protein)
- DCTN1-p150 (Dynactin 1, p150 subunit)
- Clc (Clathrin light chain)
- Eb1 (Eb1)
- Nnf1b (Nnf1b)
- shi (shibire)
- Lis-1 (Lissencephaly-1)
- t-Grip84 (testis-specific gamma-tubulin ring protein 84)
- Meics
- MAN1 (MAN1)
- CG6664 (uncharacterized protein)
- sgg (shaggy)
- SA1 (Stromalin 1)
- Slik (Sterile20-like kinase)
- pav (pavarotti)
- alphaTub85E (alpha-Tubulin at 85E)
- CG15306 (uncharacterized protein)
- Nnf1a (Nnf1a)
- Grip163 (Grip163)
- Cp190 (Centrosomal protein 190kD)
- Nup62 (Nucleoporin 62kD)
- sub (subito)
- CG15564 (uncharacterized protein)
- tacc (transforming acidic coiled-coil protein)

GO term: spindle
The array of microtubules and associated molecules that forms between opposite poles of a eukaryotic cell during mitosis or meiosis and serves to move the duplicated chromosomes apart.
Identifier: GO:0005819
Parent terms: is a intracellular membraneless organelle; part of microtubule cytoskeleton
Child terms with annotated genes: spindle pole (57); aster (14); spindle microtubule (40); spindle midzone (33); mitotic spindle (41); meiotic spindle (13)
